MP_ABNORMAL_COCHLEAR_VIII_NUCLEUS_MORPHOLOGY
Mus musculus, MSigDB 2026.2.Mm, Mammalian Phenotype Ontology

any structural anomaly of two paired brainstem nuclei, the dorsal cochlear nucleus and the ventral cochlear nucleus, that lie dorsal and ventral, respectively, to the inferior cerebellar peduncle at the rostral pole of the medulla; the cochlear nuclei receive input from the cochlear nerve and send projections to the inferior colliculus, the medial geniculate, and other forebrain structures

Exact source: MP:0012490

Members (10):
- Agtpbp1 (ATP/GTP binding protein 1)
- Atoh1 (atonal bHLH transcription factor 1)
- Atp2b2 (ATPase, Ca++ transporting, plasma membrane 2)
- Grid2 (glutamate receptor, ionotropic, delta 2)
- Hoxb1 (homeobox B1)
- Hoxb2 (homeobox B2)
- Il17rd (interleukin 17 receptor D)
- Kcnj6 (potassium inwardly-rectifying channel, subfamily J, member 6)
- Otof (otoferlin)
- Rora (RAR-related orphan receptor alpha)
